AQP2
Rattus norvegicus, miEAA, NPInter mature

microRNAs (12):
- rno-miR-298-5p
- rno-miR-216a-5p
- rno-miR-496-3p
- rno-miR-678
- rno-miR-32-5p
- rno-miR-463-3p
- rno-miR-206-3p
- rno-miR-137-3p
- rno-miR-873-5p
- rno-miR-1-3p
- rno-miR-16-5p
- rno-miR-127-3p
